microtubule cytoskeleton organization
Gallus gallus, Gene Ontology annotations

A process that is carried out at the cellular level which results in the assembly, arrangement of constituent parts, or disassembly of cytoskeletal structures comprising microtubules and their associated proteins.

Identifier: GO:0000226
Synonyms: microtubule cytoskeleton organisation
Parent terms: is a cytoskeleton organization; is a microtubule-based process
Child terms with annotated genes: microtubule bundle formation (84); microtubule nucleation (21); spindle organization (107); modulation of microtubule cytoskeleton involved in cerebral cortex radial glia guided migration (3); establishment or maintenance of microtubule cytoskeleton polarity (2); microtubule organizing center organization (66); microtubule polymerization or depolymerization (44); cytoplasmic microtubule organization (43); microtubule anchoring (14); microtubule severing (8); establishment of spindle localization (34); microtubule cytoskeleton organization involved in establishment of planar polarity (1); microtubule cytoskeleton organization involved in mitosis (89)
Aspect: biological process
Evidence codes: IBA biological aspect of ancestor; IEA electronic annotation; ISS sequence or structural similarity

Genes annotated directly (1):
- GAPDH (glyceraldehyde-3-phosphate dehydrogenase): involved in, ISS

Genes annotated directly: involved in, IEA (39):
DOCK7, NAV3, OBSL1, TEDC1, A0A8V0ZE00, A0A8V1A189, MAP10, TUBGCP3, TUBGCP5, TPGS2, FER, MAP6, PHLDB2, CAMSAP1, TPGS1, KATNA1, KATNAL1, TUBGCP6, TUBGCP2, CDK5RAP2, CFAP100, DISC1, TUBGCP4, BCCIP, DST,
GAS8, CSTPP1, AURKB, TUBB3, APC2, TTBK2, KIF2A, SPAST, GAS2L3, ZPR1, TTLL1, NUSAP1, CAMSAP2, TAOK1

Genes annotated directly: involved in, IBA (57):
MAP4, LOC100859737, P09643, SIK3, P09203, PARD3B, P09642, HAUS6, CDC14A, FAM179B, EML3, A0A1L1RJP8, P09206, TUBA8B, P09644, KIF1BP, SIK1, LOC107053365, TTLL4, TUBA3E, TUBB, P09652, TBCD, TUBB4B, PPP2R3C,
TUBB6, TTLL9, TUBB2A, TUBA4AL, TBCC, CDC14B, TXNDC9, TTL, CETN4, TTLL2, LOC100857858, LOC776720, CETN2, NIM1K, DYNC1LI1, TUBB2B, TUBAL3, DCLK2, CGN, TUBB1, MAPT, MARK3, TTLL11, TOGARAM2, SIK2,
DYNC1LI2, TBCEL, P09645, TUBA8A, A0A8V0XVF0, TTLL7, TUBA1A

Genes annotated directly: involved in, IEA; IBA (8):
- MAP1A (microtubule associated protein 1A)
- MAP1B (microtubule associated protein 1B)
- MAP1S (microtubule associated protein 1S)
- MAP7 (microtubule associated protein 7)
- MAP7D1 (MAP7 domain containing 1)
- MAP7D2 (MAP7 domain containing 2)
- MAP7D3 (MAP7 domain containing 3)
- PRC1 (protein regulator of cytokinesis 1)

Genes annotated directly: involved in, IBA; IEA (6):
- ATXN7 (ataxin 7)
- MAP2 (microtubule associated protein 2)
- SPATA7 (spermatogenesis associated 7)
- TBCE (tubulin folding cofactor E)
- TUBD1 (tubulin delta 1)
- TUBE1 (tubulin epsilon 1)

Further genes annotated to more specific terms (284):
A0A8V0Y2Y9, A0A8V0YC42, A0A8V0ZR02, A0A8V0ZSH6, AAAS, ABRAXAS1, ABRAXAS2, AKAP9, ANKFN1, ANKFN1L, ARHGEF10, ARMC2, ASPM, BBS4, BICD1, BICD2, BIRC5, BRCA2, C1HXORF59, C2CD3, CAPN6, CCDC102B, CCDC103, CCDC146, CCDC39,
CCDC40, CCDC57, CCDC61, CCDC63, CCDC65, CCDC66, CCDC88A, CCP110, CCSAP, CCSER2, CDC20B, CDK2, CENPA, CENPE, CENPH, CENPJ, CEP126, CEP131, CEP135, CEP152, CEP192, CEP250, CEP350, CEP43, CEP44,
CEP57, CEP63, CEP85, CFAP20, CFAP206, CFAP43, CFAP44, CFAP58, CFAP65, CFAP97D1, CHORDC1, CHP1, CIB1, CKAP5, CLASP2, CLIP1, CLIP2, CLIP4, CNTLN, CRIPT, CROCC, CSNK1D, CTNNB1, DAG1, DAW1,
DCAF13, DCTN1, DCTN2, DCTN6, DCX, DDB1, DEUP1, DLG1, DLGAP5, DNAAF1, DNAAF2, DNAAF5, DNAH1, DNAH12, DNAH17, DNAH3, DNAH5L, DNAH7, DNAH8, DNAI1, DNAI2, DNAJB13, DNAL1, DRC1, DRC7,
DYNC1H1, DZIP1, EFHC1, ENKD1, EZR, FAM110A, FGF13, FIGN, FIGNL1, FIGNL2, FOPNL, FOXJ1, GAS2L2, GCC2, GJA1, GOLGA2, GPSM1, GPSM2, HAUS1, HAUS2, HAUS3, HAUS8, HDAC3, HDGFRP3, HOOK1,
HOOK3, HTT, HYDIN, ILK, INCENP, INCENPL, INO80, IQCG, ITGB1, JHY, KANK1, KATNAL2, KATNB1, KIAA0753, KIAA1614, KIF11, KIF12, KIF18A, KIF18B, KIF19, KIF20B, KIF21A, KIF23, KIF24, KIF2B,
KIF4B, KIZ, KNSTRN, LIMK2, LLGL1, LLGL2, LOC100859468, LOC101751348, LOC107049033, LOC107050879, LOC107051263, LOC417131, LOC429032, LOC768589, LRGUK, LRRC23, LRRC6, LRRIQ1, LSM14A, MAATS1, MAP9, MAPRE1, MAPRE2, MAPRE3, MEIG1,
MNS1, MOS, MTCL1, MZT1, NAV1, NCKAP5, NCOR1, NDC80, NDE1, NDEL1, NEDD1, NEK2, NIN, NPM1, NSFL1C, NUDC, NUF2, NUMA1, NUP62CL, PAFAH1B1, PARD6A, PCM1, PCNT, PDE4DIP, PEX14,
PIBF1, PIERCE1, PIH1D3, PKHD1, PLK1, PLK2, PLK3, PLK4, POC1B, PPFIA1, PPFIBP1, PRICKLE1, PTEN, PTPA, RAB11A, RACGAP1, RBM14, RCC1, RGS14, ROCK2, RSG1, RSPH1, RSPH9, RTTN, SASS6,
SBDS, SDCCAG8, SETD2, SGO1, SKA3, SLAIN1, SLAIN2, SLK, SMC3, SPACA9, SPAG16, SPAG17, SPATA5L1, SPC25, SPDL1, SPEF2, SPICE1, SPIRE1, SPIRE1L, SPIRE2, SRGAP2, SSX2IP, STAG2, STIL, STK36,
STMN1, STMN2, STMN3, STMN4, SUN1, SUN2, TACC1, TACC2, TACC3, TCP10, TPPP, TPPP2, TPPP3, TPX2, TRIM36, TTC12, TTLL5, TTLL6, TUBG1, UBXN2B, UHRF1, USP33, UVRAG, VCP, WASHC5,
WDR63, WDR73, WDR78, WDR90, WRAP73, XRCC2, ZMYND10, ZMYND12, ZNF207
